SRP9
Homo sapiens, Enrichr library BioPlex 2017

Set type: proteins that physically interact with the named protein or belong to its complex
Resource: http://bioplex.hms.harvard.edu/

Genes (12):
EDA, MTHFD2, MTHFD2L, RAD18, SRP14, SRP19, SRP54, SRP68, SRP72, TRMT6, TRMT61A, USP4
